GO term: L-histidinol-phosphate:2-oxoglutarate transaminase activity
Species: Arabidopsis thaliana
Database: Gene Ontology annotations
Description: Catalysis of the reaction: L-histidinol-phosphate + 2-oxoglutarate = 3-(imidazol-4-yl)-2-oxopropyl phosphate + L-glutamate.
Identifier: GO:0004400
Synonyms: histidinol-phosphate aminotransferase activity; histidinol-phosphate transaminase activity
Parent terms: is a amino acid transaminase activity
Aspect: molecular function
Evidence codes: IEA electronic annotation; IGI genetic interaction

Genes annotated directly (2):
- HISN6B (HISTIDINE BIOSYNTHESIS 6B): enables, IGI with HPA1 PMID:17434988; IEA
- HPA1 (histidinol phosphate aminotransferase 1): enables, IEA
